Transcription factor: SNAI1 (snail family transcriptional repressor 1)
Species: Homo sapiens
Database: ChEA3 tissue library, all tissues
Content: genes co-expressed with the factor in samples of this tissue

Co-expressed genes (300):
MEDAG, SPHK1, ZC3H12A, IL27, PLAUR, ICAM1, IL1RN, CLCF1, IL10, RNF19B, PFKFB3, TRIP10, IER3, IL1B, SPSB1, MMP19, SOCS3, BCL3, SLAMF7, ACOD1, IL6, GPR84, EHD1, IRAK2, TNFSF9,
PTGS2, NIPAL4, MSC, CD274, TNF, LILRB4, FFAR3, ABTB2, TICAM1, TRAF1, DHX58, CCRL2, NINJ1, PTX3, GRAMD1A, DUSP5, OASL, NFKB2, SOD2, IL15RA, CEBPB, GADD45B, SOCS1, CSF3, PTPN1,
METRNL, TNIP1, PIM3, TNIP3, NECTIN2, CD40, MAPKAPK2, INSIG1, CCL3L3, CDKN1A, FOSL2, LILRB2, ADM, SMAD7, ADORA2A, SERTAD1, SIGLEC1, CXCL3, SLC2A6, MMP14, TNFAIP2, AMPD3, CYP27B1, FCAMR, CDC42EP2,
SBNO2, MAFG, EPOP, RP11-12A2.1, SRC, FTL, PDGFB, IGFBP4, GPR132, DRAM1, PPIF, CXCL8, RASL11A, LACTB, RELB, FOXC2, CSRNP1, NFKB1, NEURL3, SH3PXD2B, SNX9, NFKBIE, SLAMF1, TSLP, A4GALT,
ETV3, RAB7B, ELL, TMEM51, ITPKC, CD68, RCN3, ATF3, PXDC1, EMILIN2, FTH1, PRRX2, SERPINB2, IER5, ISG15, PI4K2A, FLVCR2, PDGFRB, SQOR, AKT1S1, ITPRIP, B4GALT5, CCR5, ARHGAP31, HELZ2,
KMO, HBEGF, LATS2, LILRB1, ANXA5, TIMP1, LILRB5, TNFRSF1B, PLXND1, FAM20C, OLR1, AC013444.1, CCL3, VPS37C, UBTD1, CEBPD, CRISPLD2, DSE, HAS1, RAB20, MMP2, ITGA5, PLEKHM2, CD163, CXCL2,
ENG, MAP2K3, SEMA6B, SLC25A28, PLK3, PML, MAP3K8, STAC2, COXFA4L3, GRN, TPRA1, VIM, CTSZ, ZNF316, ABCD1, RIPK1, XXBAC-BPG541D20.6, GRINA, CTSL, FOLR2, BATF2, CXCL1, TUBB6, NID1, TOM1,
ATP13A3, IL1A, CYP1B1, LAMP1, TNFRSF10D, SLC15A3, SOX17, PLSCR1, NLRP3, FAM25A, DENND5A, STAB1, ABL1, CMPK2, LGALS1, C1QC, ITPRIPL2, CCL3L1, PPARD, RAB3IL1, BCL2A1, USP18, KRT16P1, CRLF2, VASN,
LGMN, DOT1L, NPC2, CASP5, GPR42, ETV3L, CHMP4B, WI2-1896O14.1, PDCD1LG2, SLC43A3, TRIM25, COL6A2, DUSP2, RP11-88I21.1, PRAMEF6, GPR31, CTSB, SLC43A2, SERTAD3, MICALL1, RHOC, DUXA, TPM4, ANGPTL4, MGAT1,
GFPT2, ECM1, TSPAN4, S100A11, KHDC1L, STX11, IFNB1, CD276, HTRA3, CXCL11, MAN2B1, RND1, CRTAP, ELF4, PILRA, OSCAR, CXCL16, CCDC71L, COL6A1, BAG3, UPP1, PANX1, CD163L1, RAB35, SCARF2,
USP12, P2RY6, KHDC1P1, SDF4, PTGIR, EHD4, RNASE1, CHST7, ARHGAP10, PRAMEF19, YKT6, SMOX, OGFR, GBP1, CTB-25J19.1, TNFRSF12A, RP11-295K3.1, MMP9, TOR1B, TFPI2, ISG20, RP11-554D14.4, MAFK, ZMYND15, G0S2,
STAT5A, SMIM3, HMOX1, NRP2, IFIH1, PSAP, C1QA, IFIT3, XXBAC-BPG116M5.17, C17orf107, XXBAC-BCX360G3.2, XXBAC-BPG554J19.2, ELK1, CTSA, ZNFX1, EMP1, CD83, STX5, ZSCAN5B, DYRK3, BMP1, FOXR1, SRPX, FNIP2, MPZL1
